Cul4-RING E3 ubiquitin ligase complex
Dictyostelium discoideum, Gene Ontology annotations

A ubiquitin ligase complex in which a cullin from the Cul4 family and a RING domain protein form the catalytic core; substrate specificity is conferred by an adaptor protein.

Identifier: GO:0080008
Parent terms: is a cullin-RING ubiquitin ligase complex
Child terms with annotated genes: Cul4A-RING E3 ubiquitin ligase complex (1)
Aspect: cellular component
Evidence codes: IBA biological aspect of ancestor; IEA electronic annotation; ISS sequence or structural similarity

Genes annotated directly (2):
- DDB_G0276815 (hypothetical protein): part of, ISS
- DDB_G0268826 (hypothetical protein): part of, IEA; IBA

Genes annotated directly: part of, IBA (8):
- DDB_G0293032 (hypothetical protein)
- culD (hypothetical protein)
- DDB_G0286565 (hypothetical protein)
- DDB_G0269686 (WD40 repeat-containing protein)
- DDB_G0288597 (hypothetical protein)
- DDB_G0287407 (TPR repeat-containing protein)
- DDB_G0293070 (NACHT domain-containing protein)
- wdr23 (WD40 repeat-containing protein)

Further genes annotated to more specific terms (1):
ercc8
